Gene list: RNA polymerase II transcription factor binding (GO:0001085)
Species: Drosophila melanogaster
Database: FlyEnrichr library GO Molecular Function 2018
Set type: genes annotated to a Gene Ontology molecular function

Genes (28):
asf1, Bap60, bin3, CG1620, Chi, crc, dgrn, ebd1, emc, Gug, lilli, Mad, mia, MTA1-like, p53, pho, phol, pnr, Ptx1, Rbf, Rbf2, sd, shn, Su(H), Taf12,
Taf6, tup, ush
